Organism: Homo sapiens
Source: Gene Ontology annotations
Aspect: molecular function
Evidence codes: IDA direct assay; ISS sequence or structural similarity

Shown not to apply (1):
- KCNH1 (potassium voltage-gated channel subfamily H member 1): enables, ISS

Complexes and other annotated entities (1):
- Amiloride-sensitive sodium channel complex, alpha-beta-gamma: enables, IDA PMID:21419751

Further genes annotated to more specific terms (31):
PDE4D PDE4A PDE6G POPDC1 STING1 CNGB1 RAPGEF3 RAPGEF4 PDE10A NME3 CNGA1 CNGA2 CNGA3 HCN1 CNGB3 PDE11A RAPGEF2 PDE4B CNBD2 PDE6H PRKAR1B PDE5A POPDC2 SLC19A1 POPDC3
PRKAR1A PRKAR2A CNGA4 PDE2A PRKAR2B PRKG1

GO term: cyclic nucleotide binding
Binding to a cyclic nucleotide, a nucleotide in which the phosphate group is in diester linkage to two positions on the sugar residue.
Identifier: GO:0030551
Parent terms: is a nucleotide binding
Child terms with annotated genes: cAMP binding (20); cGMP binding (13); cyclic-di-GMP binding (1); cyclic GMP-AMP binding (2)
